Set: Acute posthemorrhagic anemia
Species: Homo sapiens
Database: Enrichr library PheWeb 2019
Set type: genes mapped to variants associated with a trait
Resource: http://pheweb.sph.umich.edu/

Genes (18):
IPO8 GABBR2 DSG3 C1QTNF1 OR10X1 KIAA1549 XPNPEP1 NRP1 MACROD2 DPP10 SMYD3 NTM NCAM2 ACTR3 CD1B CLVS2 PAPPA IL2RB
